Set: MP_ABNORMAL_EAR_SHAPE
Species: Mus musculus
Database: MSigDB 2026.2.Mm, Mammalian Phenotype Ontology
Description: any anomaly in the characteristic surface outline or contour of the external ear
Exact source: MP:0000022

Members (7):
- Bmp5 (bone morphogenetic protein 5)
- Ednra (endothelin receptor type A)
- Fgfr1 (fibroblast growth factor receptor 1)
- Frem2 (Fras1 related extracellular matrix protein 2)
- Htt (huntingtin)
- Tbx1 (T-box 1)
- Tcof1 (treacle ribosome biogenesis factor 1)
